GO term: c-di-GMP signaling
Species: Bos taurus
Database: Gene Ontology annotations
Description: Any process that mediates the transfer of information from one cell to another using c-di-GMP as the signal.
Identifier: GO:0061939
Synonyms: 3',5'-cyclic di-GMP signaling; cyclic di-(3':5')-guanosine monophosphate signaling; cyclic di-GMP signaling; cyclic diguanylate signaling
Parent terms: is a cell-cell signaling
Aspect: biological process
Evidence codes: IEA electronic annotation

Genes annotated directly (1):
- NPPC (natriuretic peptide C): involved in, IEA
